Organism: Mus musculus (genes given as human orthologs)
Source: Harmonizome dataset MPO Gene-Phenotype Associations
Set type: phenotype
Association: gene-phenotype associations from phenotyping studies of knockout mice
Measurement: association by various assays depending on phenotype

Genes (12):
- ATP2B2 (ATPase plasma membrane Ca2+ transporting 2)
- CDH23 (cadherin related 23)
- DMD (dystrophin)
- GJC3 (gap junction protein gamma 3)
- GPX1 (glutathione peroxidase 1)
- GRID1 (glutamate ionotropic receptor delta type subunit 1)
- KCNMA1 (potassium calcium-activated channel subfamily M alpha 1)
- NFKB1 (nuclear factor kappa B subunit 1)
- OPRL1 (opioid related nociceptin receptor 1)
- SLC1A3 (solute carrier family 1 member 3)
- SOD1 (superoxide dismutase 1)
- TRPV4 (transient receptor potential cation channel subfamily V member 4)

Gene set: increased susceptibility to noise-induced hearing loss
greater than normal reduction in hearing sensitivity following exposure to acute noise that is injurious to the cochlea (Mammalian Phenotype Ontology, MP_0004597)
Link: http://www.informatics.jax.org/searches/Phat.cgi?id=MP:0004597
